# head mesenchyme derived from neural crest

Organism: Mus musculus
Source: Alliance of Genome Resources curated wild-type expression
Aspect: anatomical structure

Genes expressed here (103):
- Nnat (neuronatin): (TS16, RNA in situ) PMID:7556909; (TS15, RNA in situ) PMID:7556909
- Gli1 (GLI-Kruppel family member GLI1): (TS15, RNA in situ) PMID:8150204; (TS20, RT-PCR) PMID:29852132
- Tcf12 (transcription factor 12): (TS13, RNA in situ) PMID:15018808
- Snai1 (snail family zinc finger 1): (TS13, RNA in situ) PMID:10654602; (TS13, RNA in situ) PMID:17442300; 3 more
- Mapk1 (mitogen-activated protein kinase 1): (TS20, western) PMID:29852132
- Cfl1 (cofilin 1, non-muscle): (TS13, RNA in situ) PMID:15649475; (TS15, RNA in situ) PMID:15649475
- Msx2 (msh homeobox 2): (TS20, RT-PCR) PMID:29852132; (TS17, RNA in situ) PMID:17693062; 2 more
- Tgfb1 (transforming growth factor, beta 1): (TS16, RNA in situ) PMID:7485998
- Zfp422 (zinc finger protein 422): (TS14, RNA in situ) PMID:12489153
- Slc45a2 (solute carrier family 45, member 2): (TS19, RNA in situ) PMID:19493314
- Bmp4 (bone morphogenetic protein 4): (TS19, RNA in situ) PMID:17693062
- Msx1 (msh homeobox 1): (TS16, RNA in situ) PMID:1353971; (TS14, RNA in situ) PMID:1353971; 9 more
- Pias2 (protein inhibitor of activated STAT 2): (TS17, RNA in situ) PMID:9256341
- Epha4 (Eph receptor A4): (TS14, RNA in situ) PMID:1295734
- Cited1 (Cbp/p300-interacting transactivator with Glu/Asp-rich carboxy-terminal domain 1): (TS15, RNA in situ) PMID:9533950
- Crkl (Crk like proto-oncogene, adaptor protein): (TS17, RNA in situ) PMID:32041892
- Hoxa3 (homeobox A3): (TS15, RNA in situ) PMID:11784044
- Dlx2 (distal-less homeobox 2): (TS17, RNA in situ) PMID:8098616; (TS13, RNA in situ) PMID:9187081; 1 more
- Tyr (tyrosinase): (TS19, RNA in situ) PMID:19493314
- Crabp1 (cellular retinoic acid binding protein I): (TS14, RNA in situ) PMID:11335127; (TS14, RNA in situ) PMID:1849812; 12 more
- Mdm2 (MDM2 proto-oncogene): (TS12, RNA in situ) PMID:11335127; (TS13, RNA in situ) PMID:11335127; 1 more
- Lifr (LIF receptor alpha): (TS15, knock-in reporter) PMID:7501019
- Wnt5a (WNT family member 5A): (TS15, RNA in situ) PMID:8275860
- Mafb (MAF bZIP transcription factor B): (TS13, RNA in situ) PMID:8001130
- Inka1 (inka box actin regulator 1): (TS15, knock-in reporter) PMID:20175189; (TS17, RNA in situ) PMID:26746790; 1 more
- Plpp3 (phospholipid phosphatase 3): (TS18, knock-in reporter) PMID:19123136
- Myh9 (myosin, heavy polypeptide 9, non-muscle): (TS15, immunohistochemistry) PMID:9842715
- Dct (dopachrome tautomerase): (TS19, RNA in situ) PMID:9510032; (TS19, RNA in situ) PMID:19493314
- Foxf2 (forkhead box F2): (TS15, RNA in situ) PMID:14745957
- Snai2 (snail family zinc finger 2): (TS15, knock-in reporter) PMID:9659933; (TS13, RNA in situ) PMID:9659933
- Flrt2 (fibronectin leucine rich transmembrane protein 2): (TS15, RNA in situ) PMID:19635589; (TS17, RNA in situ) PMID:19635589; 1 more
- Mkx (mohawk homeobox): (TS17, RNA in situ) PMID:16426902; (TS19, RNA in situ) PMID:16426902
- Hira (histone cell cycle regulator): (TS17, RNA in situ) PMID:9063745
- Pax3 (paired box 3): (TS20, immunohistochemistry) PMID:24290375; (TS17, RNA in situ) PMID:2022185; 1 more
- Egr2 (early growth response 2): (TS15, RNA in situ) PMID:8102800; (TS15, RNA in situ) PMID:1295734; 1 more
- Rara (retinoic acid receptor, alpha): (TS14, RNA in situ) PMID:1849812; (TS13, RNA in situ) PMID:1849812
- Itga4 (integrin alpha 4): (TS14, RNA in situ) PMID:11118892; (TS13, RNA in situ) PMID:11118892
- Smad1 (SMAD family member 1): (TS19, immunohistochemistry) PMID:17693062; (TS20, western) PMID:29852132
- Ctnnb1 (catenin beta 1): (TS20, western) PMID:29852132
- Nfe2l1 (nuclear factor, erythroid derived 2,-like 1): (TS13, RNA in situ) PMID:11025215
- Six1 (sine oculis-related homeobox 1): (TS13, RNA in situ) PMID:7720577
- Tfap2b (transcription factor AP-2 beta): (TS17, RNA in situ) PMID:31638440
- Runx2 (runt related transcription factor 2): (TS20, RT-PCR) PMID:29852132; (TS19, RT-PCR) PMID:29852132
- Casp3 (caspase 3): (TS17, immunohistochemistry) PMID:31733190; (TS15, immunohistochemistry) PMID:31733190
- Axin2 (axin 2): (TS20, RT-PCR) PMID:29852132
- Pmel (premelanosome protein): (TS19, RNA in situ) PMID:19493314
- Gli3 (GLI-Kruppel family member GLI3): (TS13, RNA in situ) PMID:8150204; (TS15, RNA in situ) PMID:8150204
- Dock6 (dedicator of cytokinesis 6): (TS19, RNA in situ) PMID:21820096
- Foxl2 (forkhead box L2): (TS15, knock-in reporter) PMID:38517962; (TS17, knock-in reporter) PMID:38517962; 1 more
- Rarb (retinoic acid receptor, beta): (TS14, RNA in situ) PMID:1849812
- Phox2b (paired-like homeobox 2b): (TS19, immunohistochemistry) PMID:21674689
- Etv5 (ets variant 5): (TS15, RNA in situ) PMID:31733190
- Col2a1 (collagen, type II, alpha 1): (TS13, RNA in situ) PMID:9119111
- Six2 (sine oculis-related homeobox 2): (TS19, immunohistochemistry) PMID:18570229
- Sox10 (SRY (sex determining region Y)-box 10): (TS14, RNA in situ) PMID:14651926; (TS15, RNA in situ) PMID:11784044; 9 more
- Mitf (melanogenesis associated transcription factor): (TS15, RNA in situ) PMID:9510032; (TS19, RNA in situ) PMID:11113541; 6 more
- Sox9 (SRY (sex determining region Y)-box 9): (TS13, RNA in situ) PMID:9119111
- Dlx3 (distal-less homeobox 3): (TS15, RNA in situ) PMID:9187081
- Tfap2c (transcription factor AP-2, gamma): (TS13, RNA in situ) PMID:8808408
- Alx3 (aristaless-like homeobox 3): (TS14, RNA in situ) PMID:9676189; (TS17, RNA in situ) PMID:9676189; 1 more
- Tgfbi (transforming growth factor, beta induced): (TS20, RNA in situ) PMID:10913330
- Myh10 (myosin, heavy polypeptide 10, non-muscle): (TS15, immunohistochemistry) PMID:9842715
- En1 (engrailed 1): (TS20, RT-PCR) PMID:29852132
- Pdgfra (platelet derived growth factor receptor, alpha polypeptide): (TS15, RNA in situ) PMID:17442300
- Gsc (goosecoid homeobox): (TS20, immunohistochemistry) PMID:24290375; (TS17, immunohistochemistry) PMID:24290375
- Crabp2 (cellular retinoic acid binding protein II): (TS14, RNA in situ) PMID:1333403; (TS13, RNA in situ) PMID:1333403; 1 more
- Rarg (retinoic acid receptor, gamma): (TS14, RNA in situ) PMID:1849812
- Dlx1 (distal-less homeobox 1): (TS13, RNA in situ) PMID:9187081
- Ednra (endothelin receptor type A): (TS15, RNA in situ) PMID:9449664
- Gpnmb (glycoprotein (transmembrane) nmb): (TS19, RNA in situ) PMID:19493314
- Or52e19b (olfactory receptor family 52 subfamily E member 19B): (TS15, immunohistochemistry) PMID:26116001
- Smad5 (SMAD family member 5): (TS20, western) PMID:29852132; (TS19, immunohistochemistry) PMID:17693062
- Gal (galanin and GMAP prepropeptide): (TS17, immunohistochemistry) PMID:19263439
- Bmpr1b (bone morphogenetic protein receptor, type 1B): (TS18, RNA in situ) PMID:9851982; (TS15, RNA in situ) PMID:9851982
- Kit (Kit proto-oncogene receptor tyrosine kinase): (TS17, immunohistochemistry) PMID:9510032; (TS19, RNA in situ) PMID:19493314
- Mapk3 (mitogen-activated protein kinase 3): (TS20, western) PMID:29852132
- Dact1 (dishevelled-binding antagonist of beta-catenin 1): (TS14, RNA in situ) PMID:16219036
- Lmx1b (LIM homeobox transcription factor 1 beta): (TS20, RT-PCR) PMID:29852132
- Erbb3 (erb-b2 receptor tyrosine kinase 3): (TS15, RNA in situ) PMID:25038043
- Tfap2a (transcription factor AP-2, alpha): (TS17, immunohistochemistry) PMID:18816854; (TS17, RNA in situ) PMID:1989904; 11 more
- Hoxa2 (homeobox A2): (TS15, RNA in situ) PMID:26746790; (TS17, RNA in situ) PMID:26746790
- Dlx5 (distal-less homeobox 5): (TS19, RT-PCR) PMID:29852132; (TS15, RNA in situ) PMID:9187081; 1 more
- Nrp2 (neuropilin 2): (TS17, RNA in situ) PMID:32984348; (TS15, RNA in situ) PMID:32984348
- Twist1 (twist basic helix-loop-helix transcription factor 1): (TS20, RT-PCR) PMID:29852132; (TS15, RNA in situ) PMID:17442300; 3 more
- Crk (Crk proto-oncogene, adaptor protein): (TS17, RNA in situ) PMID:32041892
- Hoxb5 (homeobox B5): (TS15, immunohistochemistry) PMID:1353982
- Ror1 (receptor tyrosine kinase-like orphan receptor 1): (TS13, RNA in situ) PMID:11429290
- Wwox (WW domain-containing oxidoreductase): (TS19, immunohistochemistry) PMID:15026124
- Hoxb1 (homeobox B1): (TS13, RNA in situ) PMID:7947319
- Gli2 (GLI-Kruppel family member GLI2): (TS15, RNA in situ) PMID:8150204; (TS13, RNA in situ) PMID:8150204
- Ranbp1 (RAN binding protein 1): (TS17, RNA in situ) PMID:11804793
- Arl13b (ADP-ribosylation factor-like 13B): (TS15, immunohistochemistry) PMID:31733190
- Grk2 (G protein-coupled receptor kinase 2): (TS15, RNA in situ) PMID:11044616
- Mapk14 (mitogen-activated protein kinase 14): (TS20, western) PMID:29852132
- Scube3 (signal peptide, CUB domain, EGF-like 3): (TS17, RNA in situ) PMID:17258941; (TS15, RNA in situ) PMID:17258941
- Htr2b (5-hydroxytryptamine (serotonin) receptor 2B): (TS13, immunohistochemistry) PMID:10978843
- Nr2f1 (nuclear receptor subfamily 2, group F, member 1): (TS15, RNA in situ) PMID:11784044
- Cdh6 (cadherin 6): (TS15, RNA in situ) PMID:11784044
- Smad9 (SMAD family member 9): (TS20, western) PMID:29852132; (TS19, immunohistochemistry) PMID:17693062
- Adh7 (alcohol dehydrogenase 7 (class IV), mu or sigma polypeptide): (TS12, RNA in situ) PMID:8621625; (TS13, RNA in situ) PMID:8621625
- Wfdc1 (WAP four-disulfide core domain 1): (TS20, RNA in situ) PMID:39947419; (TS15, RNA in situ) PMID:39947419; 2 more
- Rbp1 (retinol binding protein 1, cellular): (TS14, RNA in situ) PMID:1849812
- Ednrb (endothelin receptor type B): (TS19, RNA in situ) PMID:19493314; (TS19, RNA in situ) PMID:16412618; 1 more

Further genes annotated to more specific terms (14):
Ahnak, Fgf17, Fgf8, Foxd3, Gadd45a, Gtf2ird1, Hoxb2, Ihh, Nhlh1, Nhlh2, Pou4f1, Ptch1, Shh, Smo

Identifier: EMAPA:16169
Parent terms: is a mesenchyme derived from neural crest; part of head mesenchyme
Child terms with annotated genes: trigeminal neural crest (9); facial neural crest (13); facio-acoustic neural crest (7)
